GO term: protein-DNA complex disassembly
Species: Macaca mulatta
Database: Gene Ontology annotations
Description: The disaggregation of a protein-DNA complex into its constituent components.
Identifier: GO:0032986
Synonyms: DNA-protein complex disassembly
Parent terms: is a protein-containing complex disassembly; is a protein-DNA complex organization
Child terms with annotated genes: nucleosome disassembly (8); DNA recombinase disassembly (2)
Aspect: biological process
Evidence codes: IEA electronic annotation

Genes annotated directly (1):
- MYC (MYC proto-oncogene, bHLH transcription factor): involved in, IEA

Further genes annotated to more specific terms (10):
ATAD2 ATAD2B FIGNL1 FIRRM GRWD1 H2BC1 MPO SSRP1 SUPT16H TNP1
